Organism: Gallus gallus
Source: Gene Ontology annotations
Aspect: biological process
Evidence codes: IBA biological aspect of ancestor; IEA electronic annotation; ISS sequence or structural similarity

Genes annotated directly (2):
- LUC7L (LUC7 like): involved in, IEA; IBA
- KHDC4 (KH domain containing 4, pre-mRNA splicing factor): involved in, IBA; IEA; ISS

Genes annotated directly: involved in, IEA (6):
SRSF10 LUC7L2 LUC7L3 SRSF6 SETX YTHDC1

Genes annotated directly: involved in, IBA (7):
- CELF1 (CUGBP Elav-like family member 1)
- CELF2 (CUGBP Elav-like family member 2)
- CELF3 (CUGBP Elav-like family member 3)
- CELF4 (CUGBP Elav-like family member 4)
- CELF5 (CUGBP Elav-like family member 5)
- CELF6 (CUGBP Elav-like family member 6)
- LOC121107541 (CUGBP Elav-like family member 3)

Further genes annotated to more specific terms (7):
- SLU7 (SLU7 homolog, splicing factor)
- ISY1 (ISY1 splicing factor homolog)
- SRSF1 (serine and arginine rich splicing factor 1)
- SNRPC (small nuclear ribonucleoprotein polypeptide C)
- PSIP1 (PC4 and SFRS1 interacting protein 1)
- SFSWAP (splicing factor SWAP homolog)
- FAM179B (family with sequence similarity 179 member B)

GO term: mRNA splice site recognition
Selection of a splice site by components of the assembling spliceosome.
Identifier: GO:0006376
Parent terms: is a protein-RNA complex assembly; part of spliceosomal complex assembly
Child terms with annotated genes: mRNA 3'-splice site recognition (2); mRNA 5'-splice site recognition (5)
